Organism: Homo sapiens
Source: Harmonizome dataset CTD Gene-Disease Associations
Set type: disease
Association: gene-disease associations by manual literature curation
Measurement: association by literature curation

Genes (46):
- TNF (tumor necrosis factor)
- PTGS2 (prostaglandin-endoperoxide synthase 2)
- ZFP36 (ZFP36 zinc finger CCCH-type)
- GHRL (ghrelin and obestatin prepropeptide)
- CDH6 (cadherin 6)
- TNFRSF1A (TNF receptor superfamily member 1A)
- IL6 (interleukin 6)
- CXCL8 (C-X-C motif chemokine ligand 8)
- CD27 (CD27 molecule)
- PTHLH (parathyroid hormone like hormone)
- IL1B (interleukin 1 beta)
- CCL2 (C-C motif chemokine ligand 2)
- PPARA (peroxisome proliferator activated receptor alpha)
- CCL3 (C-C motif chemokine ligand 3)
- AGT (angiotensinogen)
- CCL5 (C-C motif chemokine ligand 5)
- IL10 (interleukin 10)
- ICAM1 (intercellular adhesion molecule 1)
- EDN1 (endothelin 1)
- CAT (catalase)
- CXCL10 (C-X-C motif chemokine ligand 10)
- NOS2 (nitric oxide synthase 2)
- COL3A1 (collagen type III alpha 1 chain)
- IL1RN (interleukin 1 receptor antagonist)
- TIMP1 (TIMP metallopeptidase inhibitor 1)
- FABP4 (fatty acid binding protein 4)
- MMP3 (matrix metallopeptidase 3)
- RELA (RELA proto-oncogene, NF-kB subunit)
- COL1A1 (collagen type I alpha 1 chain)
- VCAM1 (vascular cell adhesion molecule 1)
- CALCA (calcitonin related polypeptide alpha)
- CASP3 (caspase 3)
- TGFB1 (transforming growth factor beta 1)
- SERPINE1 (serpin family E member 1)
- IL1A (interleukin 1 alpha)
- IL18 (interleukin 18)
- IGF1 (insulin like growth factor 1)
- VEGFA (vascular endothelial growth factor A)
- SLC22A1 (solute carrier family 22 member 1)
- SOD2 (superoxide dismutase 2)
- LPL (lipoprotein lipase)
- NOS3 (nitric oxide synthase 3)
- PTGS1 (prostaglandin-endoperoxide synthase 1)
- IFNG (interferon gamma)
- FN1 (fibronectin 1)
- MMP8 (matrix metallopeptidase 8)

Gene list: Cachexia
Severe weight loss, wasting of muscle, loss of appetite, and general debility related to a chronic disease. (Human Phenotype Ontology, HP_0004326)
Link: http://ctdbase.org/detail.go?type=disease&acc=MESH:D002100
